Organism: Mus musculus (genes given as human orthologs)
Source: Harmonizome dataset MPO Gene-Phenotype Associations
Set type: phenotype
Association: gene-phenotype associations from phenotyping studies of knockout mice
Measurement: association by various assays depending on phenotype

Genes (38):
- B2M (beta-2-microglobulin)
- CD247 (CD247 molecule)
- CD274 (CD274 molecule)
- EBI3 (Epstein-Barr virus induced 3)
- FBN1 (fibrillin 1)
- GADD45B (growth arrest and DNA damage inducible beta)
- GADD45G (growth arrest and DNA damage inducible gamma)
- IFNGR2 (interferon gamma receptor 2)
- IL1RN (interleukin 1 receptor antagonist)
- IL2 (interleukin 2)
- IL4 (interleukin 4)
- IL6 (interleukin 6)
- IL9R (interleukin 9 receptor)
- IRF4 (interferon regulatory factor 4)
- ITGB2 (integrin subunit beta 2)
- LGALS9B (galectin 9B)
- MAP4K3 (mitogen-activated protein kinase kinase kinase kinase 3)
- MAPK8 (mitogen-activated protein kinase 8)
- MAPK9 (mitogen-activated protein kinase 9)
- MIR155 (microRNA 155)
- NFKBIZ (NFKB inhibitor zeta)
- NLRP3 (NLR family pyrin domain containing 3)
- PCSK1 (proprotein convertase subtilisin/kexin type 1)
- PDCD1 (programmed cell death 1)
- PRKCQ (protein kinase C theta)
- PTGER1 (prostaglandin E receptor 1)
- REG3G (regenerating family member 3 gamma)
- REL (REL proto-oncogene, NF-kB subunit)
- SEMA4A (semaphorin 4A)
- SH2D1A (SH2 domain containing 1A)
- SIT1 (signaling threshold regulating transmembrane adaptor 1)
- STAT6 (signal transducer and activator of transcription 6)
- TAP1 (transporter 1, ATP binding cassette subfamily B member)
- TBX21 (T-box transcription factor 21)
- TGFB1 (transforming growth factor beta 1)
- TNFSF12 (TNF superfamily member 12)
- UNC93B1 (unc-93B1 regulator of TLR signaling)
- VTCN1 (V-set domain containing T cell activation inhibitor 1)

Gene list: abnormal t-helper 1 cell morphology
any structural anomaly of the type of T-helper cell whose cytokine production favors cellular immune responses and delayed type hypersensitivity (Mammalian Phenotype Ontology, MP_0002433)
Link: http://www.informatics.jax.org/searches/Phat.cgi?id=MP:0002433
